Organism: Homo sapiens
Source: miEAA, GO Annotations indirect mature

microRNAs (25):
- hsa-miR-124-3p
- hsa-miR-4659b-3p
- hsa-miR-7111-3p
- hsa-miR-6887-3p
- hsa-miR-7106-3p
- hsa-miR-125b-5p
- hsa-miR-4723-3p
- hsa-miR-5702
- hsa-miR-937-5p
- hsa-miR-5089-3p
- hsa-miR-6769b-3p
- hsa-miR-4659a-3p
- hsa-miR-4287
- hsa-miR-4286
- hsa-miR-96-5p
- hsa-miR-433-3p
- hsa-miR-182-5p
- hsa-miR-186-3p
- hsa-miR-483-3p
- hsa-miR-335-5p
- hsa-miR-4778-3p
- hsa-miR-6885-3p
- hsa-miR-4685-3p
- hsa-miR-3183
- hsa-miR-7154-5p

microRNA set: cellular response to vasopressin (GO:1904117)
